Organism: Homo sapiens
Source: Enrichr library Rummagene signatures
Set type: gene sets mined from supplementary tables of open-access papers
Resource: https://rummagene.com/

Labelled up (1488):
FABP4, KRT18, COMMD3-BMI1, SFTA2, PLIN2, SH3BP5, PRR5, HSPB7, CEACAM4, MAGEA4, MATCAP2, SDC1, SLC7A8, FOXI3, ITGA5, IL36RN, GABRB1, SMPD1, CDC25B, ATG9B, CPM, LGALS9C, WNT5A, SLC6A4, SSPN,
MAGEB2, EPO, SLC6A12, PRKCH, TLR7, ADAMTSL5, SNAP91, DHX32, DCAF4L1, SLC5A4, CEACAM7, ADGRF5, FURIN, RNASEL, ABCB9, SLC20A2, TMPRSS12, UGT1A6, FAM25G, CDK5R2, BMP6, SLC7A7, TUFT1, APOBEC2, FBRS,
CEACAM6, SPRR2A, CRH, HOXC6, ANO9, LIPG, HCAR1, CCSAP, PDE8A, ATP7B, ASGR2, CNTN5, P2RY2, ALDH1A1, TRIM38, PHOSPHO1, SLC36A1, STIM1, AFAP1L2, FILIP1L, MPP7, CRIM1, GASK1B, EVI5L, CLIP1,
CHRNE, GJB5, ERLN, PTPN22, FASLG, CDKN2C, ANXA11, CALML5, LTK, HES2, HOXB4, CTSB, UBASH3B, TENT5A, KRT9, SERPINB2, CST3, GDPD3, BLNK, MTSS2, FBXL8, FMN1, SGPP1, TIMD4, SEPTIN14,
CCR3, EEA1, FYB1, NRGN, SLC52A1, LRTM1, FAM151A, SPAG6, SLC30A4, MBNL2, ST3GAL1, ARID3A, CRCT1, LAMB3, LY9, ECM1, MYO18B, LGALS8, TRADD, TTC7A, ITGA2, TRIM58, GAB1, THEM5, SH3GLB2,
FOLR1, CGA, SECTM1, SLC30A8, BAG3, F2RL1, ZNF718, PLEKHA7, MAGEC2, HOXC13, MCUB, FBXO32, DNAH8, S100A7A, TNS3, S1PR2, GNAI1, EGLN3, ADRB1, NLRC4, SH2D1B, SLC43A2, FAM107B, OR8A1, IL1R1,
HSD17B11, APOBR, PHYHIPL, GPAT3, RDH13, KLF5, LRP10, SLC28A2, OAS3, PITPNM2, TMPRSS15, ANO6, LHX2, S100A7P3, SPPL2A, LVRN, LRMDA, STRA8, GAB2, IGBP1, APOL6, NCEH1, SAA1, TRIM60, CASP5,
REEP1, ARID5B, ZNF726, GAB4, DCAF8L2, CSF2RB, RPS6KA4, CLDN3, TEX26, DUSP9, CGB2, SCARA3, SLC7A6, TET2, KRT16, EPSTI1, TGM2, NNMT, OR8G3, GSTA2, ALPP, KLRD1, LUM, ITGB4, SLC26A1,
SLC38A9, IAH1, KLHL30, NPPB, DSC1, ADAMTSL4, ZNF366, TAC4, VGLL1, WNT11, CTSV, PSG9, DSC3, APBB1IP, TMEM79, SLC22A14, MAGEA2, HOXA10, SYT16, DLX6, CIB4, NEDD9, RIN3, CPVL, IQANK1,
TMBIM1, KISS1, SELPLG, ZNF117, LIPH, TSKS, SYTL3, KRT71, RASA1, FNDC3B, MYL11, OLFM4, TFAP2C, PLS1, CYP11A1, UPK1B, CLN3, SLC27A6, ARRDC3, WNT10A, NR1H4, NECTIN4, MSLN, CD28, IGLL5,
CRACDL, CDH5, DAO, PAQR7, EEIG1, PPARD, SH3TC2, PON3, CEACAM5, PIP4K2A, TXNDC2, DNAH12, SERPINB12, SASH1, FOXD4L1, FGFBP1, DPP4, B3GNT3, GLIS3, ZFHX3, DGKD, GPC1, CGB3, EGFR, CLEC1A,
LYPD3, IMPA2, FAM156A, HAND1, LY6G6C, ST6GALNAC1, KRT23, CCSER2, CBX4, LRRC1, PARVA, SLC18A3, SMPDL3A, SETD7, CD274, COLEC12, FBXO6, MOB3A, HEPHL1, PIK3R1, CREB3L3, BIN2, SLC2A9, SYNJ1, GSTM3,
TIMP3, SPNS2, UPK2, SIGLEC5, PLD5, ZBTB7C, PRR9, XIRP1, ITIH5, DSC2, CD6, EPHB3, OTUB2, CAST, ATP2C2, TENM3, ANPEP, BEAN1, ACOT11, TRIM34, TMPRSS2, PHLDB2, SLC9A2, JHY, CCBE1,
SUN2, EPN3, KRT15, ELOVL4, SLC16A13, GBP2, RELL1, CSF1R, SPRR2D, ADGRG1, FOXD4, MAGEB1, TFF2, ADRA1D, ARHGAP8, CBLN2, IL6ST, PERP, HRCT1, CKM, PGF, CCRL2, INSIG1, CYP2J2, KIAA1217,
CASQ2, CD69, RPS6KA5, HERPUD1, PTER, PTGDS, NIM1K, CELA1, PSD4, CERCAM, SAMD9L, FOSB, MS4A15, LAMA1, CAMP, HPCAL1, PDLIM3, TRIM75, FABP7, KIAA0040, GABRG3, ZNF436, C4B, HAVCR1, FAM81A,
ADGRL3, CRYBA2, MIDEAS, CXCL1, EPB42, COL1A2, TMPRSS13, TBX20, CEBPB, RANBP2, SYBU, PAX8, LGALS9B, CD70, TUBA3C, ADCY10, ANK1, IFNL1, DSG1, PTPN3, EPB41L3, ACER3, CTXND1, IFI27L2, ITGB6,
PTK2B, AMZ1, ATG7, CDX1, NENF, NCOA3, FAR2, TMEM191B, MAGEA10, C4B_2, CD302, FOXD4L3, PALLD, LURAP1L, ASB2, SUSD1, CYTH4, MFAP5, CYP3A5, MAGEB6B, AQP11, KREMEN1, PALM3, LAMB1, TRPM6,
GRAMD2A, RARRES1, PAX9, APOL1, LRRD1, SIGLEC14, MAN2B2, PLB1, ATP6V0A4, OR2W3, IFI27L1, NUPR2, FLVCR2, B3GNT5, OOEP, GLP2R, GNA15, MAML3, EFHD2, HTRA4, PAG1, IGBP1C, HCAR2, SMIM22, CLEC2L,
IL21R, GATA2, PYHIN1, TSPAN1, MRGPRX3, COX7B2, MAGEA6, KCNN4, ZNF90, ANGPT2, AMN, SLC49A4, FRMD6, ARMC3, GSN, HSPB3, HOXA1, CFAP300, CCL28, CLDN4, MVP, RFK, GRHL3, EPAS1, WNT7A,
ZNF490, ELF5, SIL1, RAB31, MS4A10, LYST, OSBPL3, SLC35F6, PLEKHN1, SLC7A2, CCR2, TCAF2, FYB2, ALOX5, VAX2, CDKN1C, LAMA3, TRIM55, FBP2, LRCH1, MAB21L3, DAPP1, SFXN3, MXD1, RGS16,
IZUMO1, CTSE, ADK, HYAL4, GP1BA, PIEZO1, GPSM2, TINCR, ITGBL1, ATP6V1B1, CEBPA, TAOK3, IRX4, S100A11, TBX2, CREG1, CATSPERT, DAW1, LIPC, NID1, ALDH5A1, SKP2, CALHM4, RHOU, SKAP2,
SLC46A1, DYNLT3, ACP5, SPESP1, LIFR, DDX43, IL10RB, RBM47, DPF3, SIRPA, SH2B2, GADD45G, ANKFN1, DKK3, ALPG, ASAP1, ACKR2, S100A7, KHDC1L, GPRC5A, CDSN, ABCD1, ATP6V1C2, MSX2, ATP10A,
SLC1A2, NUCB2, SERHL2, IGFL4, TGM5, RP2, PCSK6, DYSF, VIT, TEX35, HOXC9, DOCK9, OR2T8, AKR1B1, COMMD8, DOP1B, XAF1, PTCHD4, PTCRA, PLK3, VSIG8, CYP1A1, GPR39, TCEA3, CSF3R,
SLC6A19, TMEM86A, TP63, MAGEA2B, SPRR2E, FDX1, FOXD4L5, CMPK2, REV3L, CAPN3, CD33, MAP3K7CL, ACSL1, VSIR, HSPA1B, SYT8, EVI5, OR2T12, AOPEP, FUT8, NEK6, GLRB, TACC1, ELOVL2, HOXA13,
TMEM184A, NR2F2, LRRC15, TRPM2, SLC27A2, AXDND1, FBN2, GSE1, WNT6, TMEM120A, EFNA1, NXNL2, RASGEF1B, COMP, PLEKHF1, CAMK2N1, TMCO4, MGAT4A, MPIG6B, SH3BGRL2, CCDC92, CARD14, ST6GALNAC2, PNMA5, B2M,
ZHX1, CAPN6, KRT74, QSOX1, FXYD4, GPR157, DRAM1, CGB5, CDCP1, LYPD5, SLCO2B1, TBXA2R, SYNE3, NABP1, ANKRD2, ENPEP, HBE1, FAM89A, DCDC2, ACSS1, PDE1A, LRG1, CHRM5, IL23R, TRIM7,
KRT14, ADAM8, CLMP, IL1RN, NRIP1, HCAR3, HMOX1, FBXO4, ADGRE5, IL38, FANCD2OS, VWA1, RASGRF1, CNGB3, GSTA3, NUPR1, CPEB4, KIAA1210, SBSN, OAS1, WDR64, PAX4, CNGB1, LACC1, AFAP1L1,
TYMP, ITPRIPL2, PCSK1N, OLFML1, FAP, OASL, MORC1, ANKRD44, SLC40A1, ELF3, SYNC, GBP3, SPATA3, CYP19A1, PLEK2, ERVFRD-1, PRSS22, ZNF728, S100A5, SGK1, C9, ADGRF1, PDZD7, SVOP, ZNF750,
SLC16A4, IL17D, GLDN, VSTM5, IQGAP1, H2BC13, ART4, MICALL2, DCAF6, OSTF1, MFSD1, DPEP2, ELF4, VTCN1, OAS2, SLC11A1, EPS8, ACSL5, SLCO1B7, NLRP7, ANXA1, SYT7, ASCL2, KCNJ5, HLA-DOB,
CTSH, DLC1, ELF1, PLA2R1, PSG6, HGSNAT, SLC28A3, LMX1B, KMO, CDA, ARHGDIB, AGL, FAM120A, GAREM1, MFSD12, SLN, ADGRE2, ACER1, OR2T33, ZNF880, SERINC2, GBA1, DHRS9, ACOT4, ISG15,
IL1RAP, BTG1, GBP5, S100A14, HSD3B2, DPPA3, INPP4B, BATF, LAPTM5, IL6, CRAT, MXRA8, CD14, KCNJ15, MYO5B, DCAF4L2, SH3TC1, TMC5, SLC39A4, EVPL, MISP3, GBP1, LY6D, GREB1L, CDKL4,
APOD, GAS6, CFAP45, SLC44A3, GPR4, POU4F1, SMOC2, VPS37B, CFAP57, PRSS12, KHDC1, LY6L, CYLC1, ZNF704, ARHGAP45, TRIM29, RIN2, ALDH3B2, SHTN1, CRISPLD2, BRDT, CGB1, CCNO, HIC2, NUGGC,
DAB2, CLIC3, LBX1, UBXN10, SPTLC3, PEG10, TAB3, PHLDB3, MISP, ERP27, FOXD4L6, PSG8, POLR2M, GABRE, DEGS2, DMRT1, CEACAM1, KRT80, P2RY6, DCAF8L1, GRHL1, IGF2, WNT7B, IL10RA, ADGRG6,
FAM156B, SLC52A2, CATSPER1, CFAP107, TNFRSF21, SLC13A4, CROT, ANGPT4, OVOL1, OR8G2P, TNF, KRT5, TTC7B, PLEKHG1, CHAT, ECM2, PTGER3, ZNF732, HERC3, MORC4, PXDC1, TGM1, ABCG2, IER5L, PSCA,
LRP2, RUNDC3B, RSAD2, ZNF595, INSL6, CCSER1, HORMAD1, DRC10, PALMD, ISM2, SIGLEC6, IRAK4, ENDOU, TBX4, CSF2RA, CCND3, P2RX4, CST6, SLC1A3, SNX2, TM4SF19, ACHE, UNC13D, GPR87, RIPK4,
ATP8B4, IL9R, EVA1B, GRAMD2B, TNFSF10, HOPX, ADAP2, ACOX3, KALRN, MAGEA8, JUP, PROM2, RAB11FIP5, CALHM6, FSTL3, PDCD1LG2, TREM1, NCAM2, SLC44A2, XCR1, RLN1, GSTA1, MAGEA1, SP100, TSPAN15,
LGSN, PDCL2, AAK1, TUBA3D, PIK3C2G, ARHGAP18, PTGES, HOXB3, HSPB8, TIMP2, DEF6, SEMA7A, ALDH3B1, HIC1, LGALS9, MUC20, CCDC126, TMEM140, SGMS2, SERPINC1, LTF, CAB39L, MBNL3, IL17RE, SLC1A4,
GATA3, RHOD, WLS, SMAGP, IL1R2, SLC12A3, DLL4, E2F2, SLC14A1, POM121L2, MST1R, XIRP2, BNIPL, MYOF, NLRP2, PGC, MAN1A2, PWWP2B, EML6, PKP3, FOXC1, LAMC2, DNAJC15, FLNB, TBC1D9,
RALBP1, TPK1, NEURL1, FOXO4, IFIH1, CRYBG1, MYO7A, CCR7, SLC60A2, ZNF385A, TMEM191C, DLX4, CSTA, NMNAT2, ST3GAL4, VAV3, HEY1, CLCA2, GLB1L2, EPS8L1, UBXN11, GCM1, SPTBN5, PSG3, HRH1,
GNE, SMIM5, TLX1, LGALS3, HSD11B1, TNFAIP2, TCHHL1, ADAM18, MYH14, FRRS1, HOXC10, PCP4L1, SLC30A2, MMP20, PLEKHA6, ADAMTS1, NRP1, GPC5, PPARG, ZNF708, TIPE3, TNRC18, METTL21C, SUN3, STPG4,
SDR42E1, FXYD3, MAGEA11, MGLL, ADAMTS6, CYP2C18, ALPI, TMEM62, PTN, GSTA5, ABLIM3, TMCC3, TSPAN8, COMMD3, BDKRB2, HOXB7, PSG1, FOXO6, MGAT3, GFI1, FOXD2, CIDEC, RHOBTB1, NLRP3, CCR5,
CDC50B, MUC15, LMO4, RNF149, NKX6-3, LRRC63, INHA, IFNL3, S100A9, CNTNAP4, MICAL2, TBX3, RUNX1, SLC9A1, SLC41A2, STK10, TACC2, CGB8, PLXNA2, GPR155, CLEC7A, SOAT1, B4GALT1, FAT2, RASSF6,
ABCC2, ARL11, FOXD4L4, BARX2, TMEM40, KYNU, KAT2B, MR1, C1QTNF6, HID1, EFHD1, CDH1, PRSS56, ELOVL1, ALOXE3, MAGEA9B, PTPRE, TMEM52B, MAGEA9, LAMC1, ARHGAP29, ADAM9, DUSP5, SYTL4, TMEM154,
CRTC3, DUSP8, ODAPH, MANSC1, KRT8, IGFL2, CRISP3, FCRLA, SDK1, C4A, RGCC, OXTR, NFATC2, FAM25A, IRF8, SLC31A2, PLCXD3, AQP3, BNC1, ARHGAP30, HCFC2, NAAA, PDGFRL, CYSTM1, TMEM236,
MAP3K8, ENG, NR4A3, POF1B, OR8G5, GGTA1, LGALS1, BHLHE40, CYB5R1, TBC1D10A, SLCO1B3, REM1, HSPB1, CAPN2, WNT1, CST5, RLN2, OSR2, CASP1, PMM1, BCL2L2, NCOA7, CASP14, PLIN4, IGFL3,
PKP2, CCKBR, BAIAP2, OLR1, SACK1B, ANKRD65, KRT17, DNAJC6, MAOA, SLC17A5, BHMT2, BIRC3, HSD3B1, CYP2C9, ARL4C, CGB7, ATP1A4, MEIS2, JCAD, RNF128, ATP8B1, EXPH5, CD47, ADGRE1, PYROXD1,
SPRR2B, SLC19A3, PLA2G2F, MAGEA12, HOXA7, PLCE1, SCML4, OSMR, MYO1D, MNDA, ALAD, CLIP4, CSGALNACT1, CDS1, BMI1, TNS4, LY6K, MMP14, IL18, IL27, MYZAP, ST8SIA4, RNF207, CYP17A1, TIFA,
ECE1, HECW2, SLCO2A1, SH2D7, LPAR5, MAGEB4, CYP3A43, AKNAD1, LTBR, CDK2, ABCA4, FAM24B, SLC52A3, CRYL1, OR2A4, UNC13C, TRIM63, MAGEA3, IFI27, C1QTNF1, KCTD21, C3AR1, IL31RA, EDEM1, KRT19,
ANKRD55, PANX3, CXCL2, PPY, BTBD19, SLC12A9, FHDC1, PPP4R3C, RGS10, PIWIL4, TINAGL1, CXCL17, SLC38A11, REP15, CPN2, HR, DOCK8, OPN3, GPR146, SLC26A4, CXCR6, SH3RF2, MAPK8IP2, TFEB, TMEM139,
OPHN1, PTPRM, SLCO1B1, ATP10D, DCAF4, CEBPD, RERG, ZPLD1, SCIN, MT4, SPRR2G, VAMP8, IGLL1, KCNK1, ESRRG, ITPRID2, OR1F2P, GNG11, SLC10A6, TMPRSS6, ADGRF4, TPD52L1, PSG4, CLN5, CRYBG2,
PASD1, APOOL, IVL, SMARCA2, SULT2A1, NPAS2, NOSTRIN, KANK4, TANC2, SYNPO, SPIRE2, SPATA18, MICALL1, MME, FOSL2, CDH23, TFAP2A, SACK1A, TNFRSF1B, MFSD6, TRPV6, LY6E, ZFAT, TNNI2, TMEM45B,
CD55, TNFAIP3, ARAP2, EZHIP, DEPP1, IFNL2, RPS6KA3, KLB, LSP1, UTS2, HEG1, THSD7A, SERHL, KLHL29, GM2A, ALDH1L2, SAA2, SULT1B1, PEAR1, CEACAM3, ARL15, IRAK2, HOXA4, KCNK3, CA12,
NPFFR2, TJP3, OR1F1, OXGR1, DNASE1L3, KRT24, PDLIM2, SLC38A3, RBBP8NL, RNF223, PHLDA2, CCNE1, KRT79, MAFK, SLC5A5, DNAJC3, AGPAT3, SCAPER, FAM24A, SYNE1, S100A6, CXCL3, TCAF2C, TMEM204, ST3GAL6,
JSRP1, STYXL2, TRPV3, FRK, ZG16, ELMOD1, CYRIA, CDH19, TICAM1, CCDC125, DSP, NIBAN2, SH2D4A, CFD, ATP2B4, HSBP1L1, HIP1R, XYLB, CAVIN2, EHD1, FGL1, TMEM54, TLR8, F3, NEU2,
DTX4, COBLL1, TACSTD2, MKRN3, ACER2, NOS2, TPPP3, SP6, STARD10, CCR1, DENND2D, LEP, BIK, DSG3, RAMP1, ITPKA, GTSF1, JPH2, MITF, MAST4, CTSL, PIGH, THRB, AMOT, AMPD3,
PEG3, PADI1, PSG7, COX8C, AVPI1, ERICH3, HYAL3, MAPRE3, NEURL3, HSD17B1, GREM2, TREML2, ADAM15, BMAL1, FAM25C, LIMA1, TRIML1, ABHD5, RREB1, TNNT3, DLX5, ZFP57, AHNAK, KIF21A, LHB,
FCRLB, KCNK4, PRLR, SERPINB7, GARIN1A, KRT7, CRIP1, ABCA12, DUSP21, ANXA9, SOX7, SLC7A4, PLEC, IL2RB, PDE6H, DIO2, TRPV2, GPR37L1, ENDOD1, FAM43A, CEACAM21, HKDC1, FGD3, CPA4, TCIRG1,
ODAM, TFCP2L1, FAM151B, GAST, SLC6A20, NLRP6, OR2A7, SFN, SERTAD2, CASP4, ITGB3, ZNF716, ZNF703, PLA2G4F, PITX1, HSH2D, LIMK2, SCUBE3, NCF4, MRGPRX2, CST7, TTR, DLX1, TGFBR3, IL2RG,
PLAC8, SMYD2, SPRR2F, FHL2, FSTL5, KLF4, APOL2, SLC25A47, PSTPIP2, ST14, FAM241A, KLK6, MAGEB6, LMBRD1, VWA3B, ZNF593OS, CAT, A4GALT, COL12A1, CYP2C19, RAC2, STEAP4, ZC3HAV1L, BAD, MMP19,
SERPINB5, CALHM2, NR4A1, TSPAN14, BDKRB1, DLX3, GCOM1, PFKP, CRYGC, S100A16, FMR1NB, NR2E1, MTUS1

Gene list: PMC7363941-mmc8.xlsx-hTSC Vs Primed Up In TSC-Unnamed 0
Study: PMC7363941
